Gene class: Chondrogenesis
Species: Homo sapiens
Database: Human Protein Atlas

Genes (18):
- BMP5 (bone morphogenetic protein 5)
- MUSTN1 (musculoskeletal, embryonic nuclear protein 1)
- BMP2 (bone morphogenetic protein 2)
- CNMD (chondromodulin)
- BMP1 (bone morphogenetic protein 1)
- CHRDL2 (chordin like 2)
- BMP8B (bone morphogenetic protein 8b)
- WNT5A (Wnt family member 5A)
- MGP (matrix Gla protein)
- BMP7 (bone morphogenetic protein 7)
- BMP6 (bone morphogenetic protein 6)
- NOG (noggin)
- BMPR1B (bone morphogenetic protein receptor type 1B)
- GDF5 (growth differentiation factor 5)
- BMP4 (bone morphogenetic protein 4)
- BMP3 (bone morphogenetic protein 3)
- BMP8A (bone morphogenetic protein 8a)
- TAPT1 (transmembrane anterior posterior transformation 1)
